microRNA set: Sickle cell diseases
Species: Homo sapiens
Database: miEAA, MNDR precursor

microRNAs (210):
hsa-let-7a-1, hsa-let-7a-2, hsa-let-7b, hsa-let-7d, hsa-let-7e, hsa-let-7f-1, hsa-let-7f-2, hsa-let-7g, hsa-let-7i, hsa-mir-1-1, hsa-mir-1-2, hsa-mir-100, hsa-mir-101-1, hsa-mir-101-2, hsa-mir-103a-1, hsa-mir-103a-2, hsa-mir-105-1, hsa-mir-105-2, hsa-mir-106a, hsa-mir-106b, hsa-mir-107, hsa-mir-10a, hsa-mir-10b, hsa-mir-122, hsa-mir-124-1,
hsa-mir-124-2, hsa-mir-124-3, hsa-mir-125a, hsa-mir-125b-1, hsa-mir-125b-2, hsa-mir-126, hsa-mir-127, hsa-mir-128-1, hsa-mir-128-2, hsa-mir-129-2, hsa-mir-130a, hsa-mir-130b, hsa-mir-132, hsa-mir-133a-1, hsa-mir-133a-2, hsa-mir-133b, hsa-mir-134, hsa-mir-135a-1, hsa-mir-135a-2, hsa-mir-135b, hsa-mir-136, hsa-mir-137, hsa-mir-138-1, hsa-mir-138-2, hsa-mir-139,
hsa-mir-140, hsa-mir-141, hsa-mir-142, hsa-mir-143, hsa-mir-144, hsa-mir-145, hsa-mir-146a, hsa-mir-148a, hsa-mir-148b, hsa-mir-149, hsa-mir-150, hsa-mir-151a, hsa-mir-152, hsa-mir-153-1, hsa-mir-153-2, hsa-mir-154, hsa-mir-155, hsa-mir-15a, hsa-mir-15b, hsa-mir-16-1, hsa-mir-16-2, hsa-mir-17, hsa-mir-181a-1, hsa-mir-181a-2, hsa-mir-181b-1,
hsa-mir-181b-2, hsa-mir-181c, hsa-mir-182, hsa-mir-183, hsa-mir-184, hsa-mir-185, hsa-mir-186, hsa-mir-187, hsa-mir-188, hsa-mir-18a, hsa-mir-191, hsa-mir-192, hsa-mir-193a, hsa-mir-194-1, hsa-mir-194-2, hsa-mir-195, hsa-mir-196a-1, hsa-mir-196b, hsa-mir-197, hsa-mir-198, hsa-mir-199a-1, hsa-mir-199a-2, hsa-mir-199b, hsa-mir-19a, hsa-mir-19b-1,
hsa-mir-19b-2, hsa-mir-200a, hsa-mir-200b, hsa-mir-200c, hsa-mir-203a, hsa-mir-204, hsa-mir-205, hsa-mir-206, hsa-mir-208a, hsa-mir-20a, hsa-mir-21, hsa-mir-210, hsa-mir-211, hsa-mir-212, hsa-mir-214, hsa-mir-215, hsa-mir-216a, hsa-mir-217, hsa-mir-218-1, hsa-mir-218-2, hsa-mir-219a-1, hsa-mir-219a-2, hsa-mir-22, hsa-mir-221, hsa-mir-222,
hsa-mir-223, hsa-mir-224, hsa-mir-23a, hsa-mir-23b, hsa-mir-24-1, hsa-mir-24-2, hsa-mir-25, hsa-mir-26a-1, hsa-mir-26a-2, hsa-mir-26b, hsa-mir-27a, hsa-mir-27b, hsa-mir-28, hsa-mir-296, hsa-mir-299, hsa-mir-29a, hsa-mir-29b-1, hsa-mir-29b-2, hsa-mir-29c, hsa-mir-301a, hsa-mir-302a, hsa-mir-302b, hsa-mir-302c, hsa-mir-302d, hsa-mir-30a,
hsa-mir-30b, hsa-mir-30c-1, hsa-mir-30c-2, hsa-mir-30d, hsa-mir-30e, hsa-mir-31, hsa-mir-32, hsa-mir-320a, hsa-mir-324, hsa-mir-325, hsa-mir-326, hsa-mir-328, hsa-mir-330, hsa-mir-331, hsa-mir-335, hsa-mir-337, hsa-mir-338, hsa-mir-339, hsa-mir-33a, hsa-mir-340, hsa-mir-342, hsa-mir-345, hsa-mir-346, hsa-mir-34a, hsa-mir-34b,
hsa-mir-361, hsa-mir-365b, hsa-mir-367, hsa-mir-370, hsa-mir-372, hsa-mir-373, hsa-mir-374a, hsa-mir-376a-1, hsa-mir-376c, hsa-mir-377, hsa-mir-378a, hsa-mir-379, hsa-mir-380, hsa-mir-381, hsa-mir-382, hsa-mir-383, hsa-mir-422a, hsa-mir-423, hsa-mir-424, hsa-mir-425, hsa-mir-451a, hsa-mir-7-1, hsa-mir-7-2, hsa-mir-7-3, hsa-mir-9-1,
hsa-mir-9-2, hsa-mir-9-3, hsa-mir-92a-1, hsa-mir-92a-2, hsa-mir-93, hsa-mir-95, hsa-mir-96, hsa-mir-98, hsa-mir-99a, hsa-mir-99b
